# guanosine deaminase activity

Organism: Arabidopsis thaliana
Source: Gene Ontology annotations
Aspect: molecular function
Evidence codes: IBA biological aspect of ancestor; IDA direct assay; IEA electronic annotation

Catalysis of the reaction: guanosine + H2O + H+ = xanthosine + NH4+.

Genes annotated directly (2):
- AT5G28050 (Cytidine/deoxycytidylate deaminase family protein): enables, IDA PMID:24130159; IEA; IBA
- AT3G05300 (Cytidine/deoxycytidylate deaminase family protein): enables, IBA

Identifier: GO:0047974
Parent terms: is a hydrolase activity, acting on carbon-nitrogen (but not peptide) bonds, in cyclic amidines; is a deaminase activity
